Organism: Homo sapiens
Source: ChEA3 tissue library, lung
Content: genes co-expressed with the factor in samples of this tissue

Co-expressed genes (300):
SOX2, FOXA1, KLF5, LRP5, ENSA, PAX9, EPN3, SETDB1, ZNF687, GOLPH3L, PCDHB17P, CYP1A1, VPS72, TDRKH, PSMB4, TUFT1, SEMA4B, ILF2, EDC3, SLC39A1, BP-2171C21.6, PIP5K1A, AC005077.14, TARS2, SNX6,
MUC20P1, MRPL9, CDC42SE1, TTC9, BMF, SNX27, BRMS1L, BAZ1A, NPBWR1, SAPCD2, PSMD4, HOOK1, PRKD1, EPB41L4B, CGN, CUEDC1, EPHA2, SRP54, CERS2, RIPK4, PAK6, PI4KB, BTG4, S100A16, DENND4B,
KRT4, SPTBN2, TRAF4, HECTD1, JTB, AC012501.3, CBX8, CDC50B, BP-2171C21.5, SPINT1, ARHGEF16, CACNA1H, S100A13, ATP7B, RBBP8NL, KRT78, CBY2, KRT15, LYSMD1, SHB, RP11-496I2.7, MFSD6L, MST1R, SDC1, GRHL2,
PPFIA1, MB, SACK1H, LFNG, RAI1, PRSS22, ABCA13, ACP6, B3GNT3, TMPRSS4, RHPN1, LRRC8A, EVPL, EEF1A2, CTTN, RP11-428P16.2, PCDH20, PRORP, CDC42BPG, ILDR1, TTLL12, RHOV, NKX1-2, RCC2, PRMT5,
DRC10, TET3, RPS27, CYP26A1, GOLM1, RPRD2, SEMA3F, BCR, GRHL3, CANT1, SMAD3, ALK, PCDHA11, UBE2O, NOP9, RP11-757F18.3, CIB3, HS6ST2, SIX4, BCL9, ZSWIM5, BAIAP2L1, RUMY4, PER2, ARHGAP5,
FOXK2, RAPGEFL1, WDR45B, SPOCK3, AC136352.2, CELSR1, GCLC, GSTA1, PROM2, OAT, CTNNA1, ARHGEF19, JUP, SMARCD2, PGLYRP3, RP11-566K19.11, CTD-2547E10.3, SLC9A2, GALNT7, LRRC45, USP24P1, ZNF750, HMGB3, TRAF7, RAB25,
SERPINB13, LTBP3, IRF6, LAMA5, SLC16A3, OR7E55P, SOWAHB, RP11-480O10.2, APH1A, MTA1, JPT2, SLC2A12, NRARP, PTK6, NECTIN1, SPRED2, ESRP1, IPO4, S100A14, TUBB4B, TGFA, MCIDAS, CYB561, MAP3K9, PLEKHA7,
TELO2, RDH10, MUC2, FOXE1, RPRM, FADD, KIAA1671, EYA2, FAM120A2P, INTS3, SCNN1A, SORD, PHF2P2, POGZ, ZBTB7C, SF3B4, SREBF1, RP11-462H3.2, BSPRY, MROH6, DIP2B, CLDN1, BUB1B, CYP2S1, ENTPD6,
NHSL3, PTPRZ1, TBC1D3, LMTK3, PCDHB6, NTN1, TPCN1, MAP7, GDF15, TJP3, PCDHB2, FBXO36P1, AKAP1, ABCA12, ARHGAP39, PLXNB2, ABHD17C, HOXC10, UBALD2, DTD2, TCF20, LAD1, TK1, CRTC2, STOX1,
GAPDHP22, LRP11, ARHGEF4, PLS1, RMI2, PCDHB3, RARG, GALNT6, PSMA6, IGSF3, GOLGA6L17P, MMP10, LRRC56, OR56A3, IGFBP2, DUS1L, ADAM15, RP11-88I21.1, NECTIN4, SCRIB, NTHL1, UPK1B, PYCR1, FUT3, DROSHA,
DHX40, PPP1R16A, HES1, RECQL4, GATAD2B, RFX5, GALNT3, LNX1, RP4-791C19.1, PKP3, DSG2, LRP10, MARK1, CH507-396I9.7, INAVA, ST6GALNAC1, PACSIN2, PTBP1P, CBX2, MARK2, SACK1B, B4GALT1, ALYREF, ST14, SPINT2,
SPRR2F, GRIN1, EAPP, FTSJ3, ABCC5, RP11-344N17.3, OVOL1, RP11-344N17.15, PKP1, PATZ1, RPL8, PRMT2IP, RP11-532L16.1, OR52N2, NHS, TNS4, SLC2A1, PTBP3, PICK1, LRATD1, CYP2J2, ARTN, TJP2, CCNO, KMT5A

Transcription factor: SOX21 (SRY-box transcription factor 21)
